GO term: protein tag activity
Species: Candida tropicalis MYA-3404
Database: Gene Ontology annotations
Description: A molecular function exhibited by a protein that is covalently attached (AKA tagged or conjugated) to another protein where it acts as a marker, recognized by the cellular apparatus to target the tagged protein for some cellular process such as modification, sequestration, transport or degradation.
Identifier: GO:0031386
Synonyms: protein tag; ubiquitin-like protein modifier
Parent terms: is a molecular tag activity
Aspect: molecular function
Evidence codes: IEA electronic annotation

Genes annotated directly: enables, IEA (4):
UBI4, UBI3, SMT3, RUB1
